# positive regulation of luteinizing hormone secretion

Organism: Rattus norvegicus
Source: Gene Ontology annotations
Aspect: biological process
Evidence codes: IBA biological aspect of ancestor; IDA direct assay; IEP expression pattern; IMP mutant phenotype; ISO sequence orthology

Any process that activates or increases the frequency, rate or extent of the regulated release of luteinizing hormone.

Genes annotated directly (5):
- Foxl2 (forkhead box L2): acts upstream of or within, ISO
- Kiss1 (KiSS-1 metastasis-suppressor): involved in, IMP PMID:17213691; IDA PMID:17532794; IBA
- Lep (leptin): involved in, IEP PMID:19112389
- Smad4 (SMAD family member 4): acts upstream of or within, ISO
- Tacr3 (tachykinin receptor 3): involved in, IMP PMID:24863620

Identifier: GO:0033686
Synonyms: up regulation of luteinizing hormone secretion; up-regulation of luteinizing hormone secretion; upregulation of luteinizing hormone secretion
Parent terms: is a positive regulation of gonadotropin secretion; is a regulation of luteinizing hormone secretion
Regulates: positively regulates luteinizing hormone secretion
